Organism: Xenopus laevis
Source: Gene Ontology annotations
Aspect: biological process
Evidence codes: IDA direct assay

Genes annotated directly (1):
- mad2l2.S (mitotic arrest deficient 2 like 2 S homeolog): acts upstream of or within, IDA PMID:11459825

Further genes annotated to more specific terms (5):
ctsa.L, bag6.L, n4bp1.L, prmt6.S, bag6.S

GO term: negative regulation of protein catabolic process
Any process that stops, prevents or reduces the frequency, rate or extent of protein catabolic process.
Identifier: GO:0042177
Synonyms: down regulation of cellular protein breakdown; down regulation of cellular protein catabolic process; down regulation of cellular protein catabolism; down regulation of cellular protein degradation; down regulation of protein catabolic process; down-regulation of cellular protein breakdown
Parent terms: is a negative regulation of catabolic process; is a regulation of protein catabolic process; is a negative regulation of protein metabolic process
Regulates: negatively regulates protein catabolic process
Child terms with annotated genes: negative regulation of proteasomal protein catabolic process (3); negative regulation of chaperone-mediated autophagy (1); negative regulation of ubiquitin-dependent protein catabolic process (4)
